Organism: Homo sapiens
Source: Harmonizome dataset DisGeNET Gene-Disease Associations
Set type: disease
Association: gene-disease associations curated from genetic association studies
Measurement: genetic association by data aggregation from genome-wide association and other genetic association studies

Genes (448):
TF, NPM1, NCAM1, CDK7, RAG1, RAPH1, TRD, MLH1, DDX3X, ABCB1, NOL3, MYC, TNFRSF13C, PNLIP, PLK2, MCAT, IL2RG, S100A4, NOS1, NGF, RUNX3, CD70, ATXN2L, FBXW7, ATM,
VAV1, PDGFRA, GCFC2, TMPRSS11D, RRBP1, HPR, SPARC, RPE65, RASGRP1, CALR, MKI67, CD3E, CDK4, WIPF1, CXCL10, GDNF, CASR, MCTS1, CD40, PRKCQ, LEPR, KMT2D, RHOA, CXCR3, NR0B2,
SCT, NFKB1, BIRC3, ARHGEF7, CD27, PLA2G4A, SATB1, NCR1, PRKCD, RHOJ, HLA-DQB1, TP63, EMCN, ARR3, ABO, MSX1, MRC1, RASGRF1, LOC102724971, MME, WLS, FIP1L1, MTRR, ID3, GATA3,
CR2, IKBKB, PRC1, CYBA, KRAS, CD28, STAT3, CYP1A1, FKBP4, NOTCH1, CUL1, SYK, IL23A, MAPK8, PIM1, PIK3CD, SNCA, DLX5, CXCL12, STAT6, TIAM1, PAX5, MZF1, CD44, KMT2A,
CCR4, BECN1, FASLG, MAP2K1, IFNA13, CCR5, KIR3DL2, EP300, BCL10, PHF6, MUM1, OPRM1, LONP1, ISYNA1, TP73, BAG3, IL7, TWIST2, NFKB2, TERT, MCL1, SPIB, PIK3CB, LEP, CDK6,
KDR, PCDH10, BMI1, BCL2, PSMB6, EPB41L3, SAA1, IL2RB, DNMT3A, CRTC2, SIRT1, YY1, KDM4C, CXADR, IL3, SOAT1, TMEM132D, UBL7, GAL, AKT2, TRG, NAV3, SOCS3, GTF2H4, IGK,
FAS, TNFSF13B, IL7R, TAL1, NOS2, ALK, ASRGL1, HACE1, CD4, CDC25C, CHKA, TCF3, TSPYL2, RPL17-C18orf32, PRG4, AQP4, FOXQ1, AKAP13, IL4, MAF, GFI1B, CD247, EGFR, IL1A, CXCL13,
GZMM, NKAIN2, WWOX, MARCKSL1, EGR1, ACVRL1, ACSBG1, PRDM1, KCNJ6, ASNS, PLK1, IL1B, IGF1R, STK4, PSMB9, GNAQ, IL2, UCP1, FUT4, CADM1, SAA2, NAT1, GZMB, TFRC, LOC102723407,
SEPTIN6, FRAT1, BCL6, ITGB7, ZEB1, IFNA1, PPARG, ESPL1, ITK, PRNP, CD40LG, CLDN10, ERCC2, HSP90AB1, PTPN2, LEF1, PDCD1LG2, DLX6, KDM2B, LGALS1, SESN2, IL9, ATF2, ATR, PIK3CA,
TRIM13, ZAP70, FOXP3, CCL3, MAP3K8, CKAP4, NF1, STAT5A, HSPA4, MTDH, GLIS2, TNFRSF17, KIT, HAVCR2, NXT1, NBN, TCL1B, CCND3, SPATA2, PON1, ABCC1, REL, KDM1A, PARP2, NDRG2,
JAK3, MTOR, STAT5B, PIK3CG, TCL1A, ASPG, EZH2, HLA-G, MBL2, IFNGR2, NR1I3, PTPRK, MTHFR, BCR, SMUG1, IL10, LTA, TIGAR, ID2, COMMD3-BMI1, IDH2, PIK3R5, ABCC4, MATK, PRKAB1,
PTPN6, TPX2, CMA1, NECTIN2, TET2, NOCT, AKT1, TNF, ZMYM2, HRAS, ARID1A, PTEN, GNLY, CCK, PAEP, EIF4EBP1, MELK, ESR2, SUZ12, CEP55, HDAC8, CTNNB1, KMT2C, TYMS, LRP1,
JAK1, CCR1, IL16, SLPI, HSP90AA1, CD47, LAG3, CD24, DAP, CD19, SOX11, CASP10, MALT1, SOS1, IRF4, GLI1, UCHL1, IL6, WAS, CD274, ARHGAP24, VEGFA, NLRP2, YARS1, MRPL28,
CAV1, CSF2, UVRAG, DLEC1, TLR3, ECSIT, JUNB, TGFB1, BCL2L11, CCL17, IL13RA1, SPG7, EPHA3, ETV6, PTPRA, LCK, DPP4, CCR9, IL2RA, BCL11B, FGFR3, EIF2AK2, CD79A, MUC1, IGF1,
FGFR1, GNG8, CTLA4, SLC2A1, TPT1, NFATC1, CD1D, DLL1, RASSF1, PDLIM7, PDCD2, ERCC5, ADRM1, CDKN2B, IGH, BCL3, SUB1, PIAS2, ZBTB17, GZMA, LMO4, KL, MS4A1, CCND2, FN1,
IL13, SEPTIN9, JAK2, RTEL1, TBX21, CDKN2A, IL15, SOX4, RPSA, AR, CALCR, TNFRSF8, WRN, TARP, CASZ1, IL18, MTAP, TLR7, RASGRF2, DICER1, HIF1A, MSH6, CSF1R, FURIN, TP53,
S100A1, KRT20, TRAF6, TBC1D9, IFNG, MET, ADA, CCND1, FBXO7, HOXC5, B2M, RPL17, RPL22, MGA, KLRK1, GADD45A, SMARCAL1, CD37, PDCD1, PSIP1, CA12, NUAK1, CXCR4, NME1, POU2AF1,
TXN, TIA1, S100B, CLEC7A, NFE2L2, MAP3K20, ITM2B, ASXL3, ASCC1, HLA-DOA, CD68, RARA, SLC6A8, ICAM3, MVP, RB1, PRKAR1A, RECQL4, DERL2, NRP1, SLC16A1, IL5, VDR

Gene list: T-Cell Lymphoma
A type of lymphoma that originates in T-cells. (Human Phenotype Ontology, HP_0012190)
Link: https://www.disgenet.org/browser/0/1/0/C0079772
